mucopolysaccharidosis type 3
Homo sapiens, GenCC gene-disease validity submissions

Identifier: MONDO:0018937

Genes (1):
- HGSNAT (heparan-alpha-glucosaminide N-acetyltransferase): definitive (autosomal recessive, Myriad Women's Health)
